# flavin adenine dinucleotide binding

Organism: Homo sapiens
Source: Harmonizome dataset GO Molecular Function Annotations 2023
Set type: molecular function
Association: gene-molecular function associations from curated gene annotations
Measurement: association by literature curation

Interacting selectively and non-covalently with FAD, flavin-adenine dinucleotide, the coenzyme or the prosthetic group of various flavoprotein oxidoreductase enzymes, in either the oxidized form, FAD, or the reduced form, FADH2. (Gene Ontology, GO_0050660)

Genes (56):
AOC1, ACOX1, CYB5R2, PRODH, GSR, AOX1, MMACHC, MTHFR, CYB5R3, KDM1A, NOS1, ACOXL, HCRT, KDM1B, AIFM1, QSOX1, AIFM2, ETFA, FOXRED2, ACADVL, AGPS, KMO, TXNRD1, SORD, CYB5R1,
GFER, NOX5, ACOX2, LDHD, ACOX3, NOS3, NOX4, DDO, MICAL2, SDHA, SQOR, GCDH, NOS2, POR, NQO2, MTO1, STEAP4, PCYOX1, CRY2, MICAL3, ACADL, HACL2, MTRR, CYBB, MICAL1,
CRY1, DPYD, DLD, SQLE, NDOR1, ETFDH

Link: http://amigo.geneontology.org/amigo/term/GO:0050660
